Organism: Mus musculus (genes given as human orthologs)
Source: Harmonizome dataset Allen Brain Atlas Adult Mouse Brain Tissue Gene Expression Profiles
Set type: tissue
Association: gene-tissue associations by differential expression of gene across tissues
Measurement: gene expression by in situ hybridization

High expression (1633):
CUX2, KPNA6, CLCN3, KLHL11, ACTR10, CHUK, HTATIP2, ARNT, CNPPD1, PPP1R14D, SP6, ZNF175, NAA10, SUMO2, LRRC2, SLC4A10, NGRN, TCF25, CELA2A, CAMK2G, POLI, PNISR, SPOUT1, TTC38, TOE1,
TMEM45A, GTPBP2, R3HDM2, ZNF692, LMF1, CSTF1, RTF1, SLC2A3, TMEM45B, FYB1, PER3, TTC13, LINGO2, SF3B1, RBM28, SATB2, MRGPRX3, TENT4A, SYT13, FAM114A2, L3MBTL4, TMEM167B, FGF9, NBEA, CYP4F2,
CHTF8, CERS1, KLHDC9, MAP9, SYNGR3, PIGO, PKNOX2, ZER1, SSBP2, THNSL2, MLLT11, HAUS2, BIRC7, UNKL, CAPN13, TGFBR1, PPM1A, RAG2, PRND, CDCA3, FLRT1, ARFRP1, SYT1, JCAD, SLC66A1,
DFFB, HERC4, MYPOP, YBX3, GNAQ, POPDC2, DBN1, ZNF281, LIN7B, MAPKBP1, ADGRL1, APBA2, HVCN1, HOXB6, TMEM151A, ESF1, SYN1, FBXO41, NDUFAF4, FGD1, GLMN, PER1, VGLL1, ICA1, MMP13,
ZAR1, RP9, PIGC, PPRC1, SORT1, NDUFAF3, UBE2M, GATA2, AFDN, NARS2, KIFBP, HSPA4, DCLRE1A, WDR37, FANCB, NAIF1, ELOVL2, PPP3R1, CNBP, TNFRSF13B, PFKM, SGK2, ATG4B, NXPH3, NSD3,
INTS14, GADD45B, SNTB1, VCF1, SERBP1, PIK3R1, CDADC1, NTN4, C1orf174, ARID5B, SEC31A, MTBP, MPST, SOX30, MAP2, TIPARP, C17orf75, BET1L, CDKL3, CD7, H2BC17, TES, MNT, ANKRD12, IRX6,
DUSP7, LSR, BCOR, MEI4, LTK, FGA, TMEM256, SMARCA4, ARHGAP32, TNKS2, MRPS34, RAB5B, ZNF148, PRKCE, FBXO11, GIT1, ZC3HAV1, FGF6, FBXO31, DYDC1, BRPF3, BEST1, RAB5A, NIPA2, STON2,
PCDHB12, CLEC10A, BRAF, PARP2, WNT10A, APBB3, GGA1, PRKACB, RANBP9, MSH3, PPP1CB, MST1R, SHOC2, SEMA6B, VPS4A, TECPR2, APBB1, PRICKLE2, MICU1, EPOP, SMG7, NSMCE2, CDKL1, SUSD4, RGS13,
SGSM1, USP27X, RPL13A, PRDM4, RP1L1, MATR3, MET, CACNG3, OPA1, TRIM50, KLHDC3, ARHGAP1, BTBD9, PPFIA3, CAMK1D, PSD3, EIF4E, RIOX1, TAF2, BRI3, EIF4G3, APP, TMEM222, C2orf80, ANGPT4,
ST3GAL5, LGALSL, DACH2, GIMAP6, SERINC3, CRY2, PTPRN2, NT5C3A, MKNK2, EXD2, MCOLN1, CDKN1A, PIK3C2G, HIPK3, C20orf173, HNRNPD, SLC1A5, JAGN1, BBIP1, IPO4, COL20A1, PAK4, CTNNA2, PAX2, TNNI2,
DSG3, SNAP29, COL9A2, CTDSPL2, PPP1R3F, LDHC, ZNF365, GAL3ST2, ATXN7L3, RPL19, DCC, FAM171A1, SPRED1, FAM135A, SPECC1L, CAMK2D, ADAP1, ATOH8, DCAF6, KCNH5, ATF7IP2, MFN2, RAPGEF1, MYRIP, GATB,
CA5A, PIM3, SMPD1, CPEB2, NME6, POFUT4, DNAH10, ETF1, CEBPE, ZNF827, KPNB1, SEPTIN1, RNF169, MGAT2, UBTD2, SGSM2, NOP2, SS18L2, ETV6, SLC3A2, LDB2, DYNLL1, PTGS2, MAN1C1, HLF,
RABIF, EDEM2, TSTD2, INTU, IFRD1, GOLT1B, TIMM44, KDM7A, RNASEH2B, LTB, HSF1, RTL1, PGBDF, CCDC12, ZNF597, RAPGEFL1, UGT1A6, SART3, COG3, TRA2A, GK, KIF2C, AGPAT1, B4GALT3, ADAM18,
PAPOLG, MTMR3, SERF2, CHMP4C, DMTN, ZNF106, IRS2, BLTP3B, FAM131A, ANK3, KCNA2, ZNF469, PAQR5, MMP1, AP1S3, SALL4, ZFP36L2, SBF2, CCNT1, XPNPEP1, NHERF4, DNAJC11, POLDIP2, RAB40B, PNN,
AP3M1, PTPN23, PRSS16, SLC19A3, ARMC3, DCLRE1C, MAK16, SOWAHB, UBA3, DDX6, GCK, DUSP6, RAB33A, ZSCAN5B, TM9SF1, DOHH, ATRIP, GNB2, THTPA, CUL9, ARMCX3, RBBP9, ENC1, CALB1, SLC39A8,
EID2, PABPC1, ICAM2, GABRB2, ZNF558, RSPH14, OCSTAMP, AJUBA, DNAJB5, PRNP, FAM167B, VPS13A, SLC10A5, FITM1, HAGH, DUOXA2, FOXF2, ARFGEF3, HCFC2, RPTN, DDX18, C11orf68, RPTOR, SBNO1, TMEM81,
LRRC24, SLC36A2, DNAJC5G, EDN2, LMBRD2, NFKBIB, C11orf65, RLF, PIWIL2, CCDC159, ABHD14A, MAPT, CIMIP4, CDH12, JPT1, CRYGD, MPV17, ADGRD1, CLDN23, PSMD11, SRSF11, CYP39A1, KCNK18, GDF1, LRRC73,
IRF2BP1, PIGW, SAE1, NPY1R, BORCS7, AKAP11, HPS6, ADNP2, CZIB, ATXN10, RALBP1, HTRA3, MSANTD3, ATP5MF-PTCD1, TOMM22, RFX2, MAPK10, RTN4RL2, FXYD7, SLC16A2, CCBE1, LDB1, C1RL, RBFOX2, GOLGA7B,
RASGEF1B, MECP2, SHLD1, TMEM179B, NUP58, DNASE1L2, FBN2, FERMT2, CNKSR2, ALDH6A1, PAK5, CIMIP2B, TRAM1, ZBTB45, UQCRQ, CACNG2, MTPAP, OLA1, LRRC71, BTBD10, FAM78A, ZNF76, KRT79, CITED2, ZNF250,
CACNA1B, GDF2, MCAT, CCR2, ARL14EPL, DHPS, ZNF334, ZNF668, EGR2, CAMK2A, STXBP5, TRAPPC6B, MRPL51, APBA3, LAMC2, CSTPP1, MAT2B, LRRC61, TMEM8B, TCAF1, ZDHHC23, LRRC14, CALR, GARIN2, KIAA0753,
ROS1, COX19, MLIP, GNB1L, SAG, MSR1, SEPTIN9, PLA2G2E, HNF1A, DMXL2, CASP8, TPD52L2, LIPG, DYNC1LI2, NUDT5, ASPNAT, SYTL2, THY1, SNRPD1, THRB, TEDC2, ZBTB18, CTH, SIL1, OR51I1,
ADIPOR1, RNF186, NCOA5, MMP2, SAFB, TYRP1, DTX4, CGGBP1, ABCF1, PER2, PLD3, LEMD3, CBX6, KLHL9, CDH10, CPNE5, CHP2, OR51T1, SDC3, RGL2, DENND4A, LMOD2, MAF1, H3C15, EGR3,
ZNF367, LRRC45, SYNJ1, WIPF2, PHYHIP, ACOT9, LTB4R, NPM2, RPS6KB2, EYA2, VTI1A, CDK15, TCEAL7, ZRANB3, CDC42SE1, DTL, SMARCE1, OR2V2, DYM, ZCCHC24, PPM1E, DUSP14, IFT20, DTNB, PCK2,
DRAM2, MTARC1, EMILIN1, RHBDD1, RAB8A, SRPX, CIC, ASIC4, AK1, EXOSC10, VWA2, PRG2, NOL6, HDDC3, MLPH, PPM1H, RNF126, NANOG, ACTR2, ACTN1, HNRNPR, KCTD13, ZDHHC8, DIAPH1, TRAPPC11,
DDX19A, STX5, FAM76A, POLG, STAP1, ZNF771, HOXC8, MPC1, DEPDC1, FHIP1A, SLC10A3, CELSR1, LTN1, PDGFB, ZBTB16, HERC6, IL20RA, TRIM37, RGS4, HNRNPAB, FGFR4, KLHL29, C12orf57, FCHO2, NWD2,
MADD, EXOC4, XIAP, TRIM10, AGAP2, H2AC4, OGA, NECTIN3, KRT75, SNAP47, RALGDS, GLCCI1, RAB12, RAD54L2, RER1, BRAP, PCCB, COX20, POFUT3, TMEM119, DNAH8, BRD9, PRR3, DCTN5, USP13,
VGLL3, EGR1, TUB, EYA4, USP19, LSM3, PRDM10, DHRS7B, OR1D2, H2AZ2, RTL8B, MRPL18, PCDHB15, GCA, CCR4, CFAP69, ZNF627, UROS, ADAM11, SOX15, LSM1, HPGDS, KBTBD4, CSNK2A2, CXCL3,
SACK1F, SERTAD1, BRD3, SLC28A1, ZNF780B, HNRNPM, SPC24, TRIM23, PCNX1, CYP3A7, FKBP7, ASAP2, QTRT2, CYP11A1, TBP, LINS1, TNFRSF10A, CHODL, KCNJ8, PDE1A, TRIM35, KDM3A, TET1, PLEKHO2, RPAP3,
DTWD2, NET1, SCMH1, RCAN1, OPCML, CDK10, FBXL9P, ZNF559-ZNF177, EXOC1, STARD8, FBXO4, DYRK2, ALG10, GIPC2, PILRA, KCNH3, ZFP37, NTRK2, KRABD3, PTGFR, HAUS1, FAM13C, H2BC18, CCR5, OR2C1,
SMAD2, ZNF322, ITGBL1, MAFF, CCDC71L, BPIFB2, LIN37, FGFR1OP2, OPTC, FBXL3, HOXC12, ANGPTL1, CDK2, IFNAR1, TEAD1, PTER, SAMD12, SLC16A7, OLFM1, PSMD13, NDRG4, ZNF329, LHX2, PIN1, ASGR2,
NEUROG1, MORN1, KMT2E, TJP1, ST6GALNAC2, ANXA11, OSGEPL1, ADRA1D, FBXO27, FOS, GFRA4, KRT34, DNASE1L1, MRPL3, CCR7, ACAP3, FMO4, GNB5, POLR2D, JSRP1, FCF1, GUCY1A2, IFFO2, ACSM3, SRARP,
LCA5L, SEC23IP, PAK6, CORT, DENND5B, PABPC4, SF3B2, AP4E1, ARMH1, CFI, MAFB, UVRAG, POU5F2, SNUPN, CDKL5, TNRC18, TCF4, ZNF507, PPP2R2D, CCDC22, MAGI2, MGAT3, HYKK, PIK3R6, MRPL9,
ANXA1, SNX18, CCNY, SEC11A, PRAG1, RANBP3, CNTN5, TUT7, NAF1, FOXS1, SLITRK1, UNC13C, GAREM2, USP15, NKPD1, LTBP4, IGFBP1, CACNA1D, GLYR1, ABCB6, ACAP1, DNM2, PAPOLA, UGCG, LUC7L2,
MPDZ, KCTD2, SYN2, UBL4B, RNF4, RAX, FSCN1, CELF2, SLC35A3, SLAMF1, RAB21, MAB21L3, DUSP18, FST, OR6B1, ARHGAP15, SPATA3, CLP1, MPHOSPH9, PDCD4, ARL13B, TRIT1, ERCC6L2, HTR3A, UHMK1,
ATP6V1H, SEMA4D, MYNN, KIF24, FAAP24, PLEKHO1, PPARGC1A, PRSS50, CASTOR2, ZBTB25, BORCS8, TIPE1, ADAMTS9, FEZF2, CLN6, GCDH, SEZ6L, ELAPOR1, MRAS, HACD2, TP53I11, ZNF260, SRGAP3, ZBTB24, KLC1,
PRR14L, CDK12, GPAT2, RHOB, TUBGCP6, OTUD6A, TRAPPC8, MTG2, UTRN, EGFR, MAP3K10, C17orf67, POMT1, XTBD1, MZT1, SMURF2, SSBP3, BTBD6, CLEC18B, HLTF, ANKRD42, NCAPG, DEUP1, IFNA4, SAXO1,
MYLK3, PCDHA7, SERTAD3, PGPEP1L, IGFN1, PNRC1, CD14, CFAP107, HAT1, ZNF846, CDK5R1, CTXN1, SH3RF3, NPNT, CLK3, RHOC, DSCC1, FAM228A, CSMD1, SV2B, PHIP, ENO3, ASF1A, SMAD6, CFAP221,
ZMYM5, PIERCE1, B2M, PKMYT1, NDST3, SCAMP2, TRIM54, LITAF, DUSP13B, NFRKB, INPP5D, EVC2, KMT5B, CD300LD, DLGAP1, SERGEF, ACTR3, CNTN4, RAB32, NCKAP1L, NSMF, GALNT15, IRGQ, REC114, DCTPP1,
NOXA1, CTSF, AEN, LYRM1, TXLNB, BCL11A, SACK1C, PALMD, SLC17A4, CABP5, NRARP, TRIM28, OVOS2P, SYT16, LMTK2, HOXA7, NR2F1, CATSPERD, SULF2, PPM1L, CSNK1E, PCMTD2, STX6, SIRT1, POLR3D,
DENND3, CSGALNACT1, PPP2CA, NTAQ1, RTN4RL1, LARP6, PLEK, TNNC1, GNL3, HNF1B, CLMP, AGPAT5, ANKZF1, WDR26, LOC102723903, CRBN, SUZ12, NT5DC1, C8orf74, PLPPR4, SATB1, RGL3, SETD1A, PACSIN1, MAP3K2,
PSMG2, FOSB, SERPINB4, NMRK1, MTFR1L, SH2B2, PICK1, MEGF9, FBXL14, PCDHGA12, PGC, NAT2, EPS15, RPL6, SHARPIN, PCDHAC2, AMPD1, FPGT, MAP2K7, MAN1A2, NMD3, SEL1L3, TELO2, POLD4, MRPL24,
GMPR2, SIM2, GDNF, NFKB2, HSF2BP, LARS1, GDF6, PRSS58, MAZ, CASP3, NOX4, SMPD4, DYNLT1, ZNF275, IER5, ZNF143, DPYSL2, SPATA2, HPN, SAYSD1, GUCY1A1, ODAM, HEBP1, MAGEA11, SEMA3G,
ZNF286A, MFGE8, IL23A, TIPRL, ACBD5, NPC1L1, SUGT1, SPATA31G1, UGT2A3, GRAMD1B, GRIN1, KLK5, GOLT1A, KCNQ5, ADGRG3, CYP46A1, JUNB, ANKRD34A, SESN2, FUT4, ZDHHC19, SLC6A2, CRTC1, HOXD12, CABYR,
KCNT2, GHRL, ZNF865, USP7, ITK, APLNR, MTCL3, RABEPK, ZFP1, MED14, STAT4, AARD, GATC, SRRM4, ZNF503, PRKAG3, MAGI3, LOC728763, MMP23B, TAFA3, TRIM63, NOCT, MED13L, ESYT3, CD6,
FUT2, ZW10, RIPK3, CAPG, ATG3, BECN1, DNAJB12, NSMCE4A, ZFPM2, GRIN2A, FADD, CDC42EP3, C17orf58, SLC10A1, KRT7, GTPBP1, SRR, DDI2, RGMB, CASP2, CARS1, MAPK4, NCKIPSD, COX6B1, GNAT2,
OXSM, RAMP1, RAB11FIP2, ACTA1, PHF1, SKIC8, CADM2, GK2, LOC101928761, GPR55, ARNT2, RNPEP, DCTN6, KATNIP, RNASEH1, PHF12, PHTF1, F9, ADNP, DDO, CCN3, ADRB1, DPP10, LYRM2, RRAS2,
BDNF, KCNA1, JPH2, IGHMBP2, CTNNB1, ARHGAP10, BSND, ADHFE1, MRPL43, NEUROG3, LANCL2, SLC18A1, EFNA3, GRIN2B, SMPDL3B, IWS1, PKN1, EFTUD2, TLCD3A, ABTB1, ARPP19, HOXB1, DACT2, NTM, LSM10,
TRIL, RARS2, ZFAND4, PAK1, IDI1, USP12, ZNF22, IGFBP4, GOLGA2, NCF2, PSMB4, DLAT, LRRC8B, TOB2, DNAJC8, DBNDD2, EML5, GNG7, SPRYD7, WDR62, NETO2, LAMTOR3, RAB17, ZNF516, ZNF787,
MTF1, TFDP1, TPGS1, VAMP5, EDC4, NEK6, KPNA7, ALX3, NMRK2, FANCC, TBC1D30, NCBP1, MFAP3, PCCA, NEU3, CRELD1, MPZ, S100A8, TRAFD1, EPHX4, DAPK1, TNFRSF11A, KRTAP15-1, ACBD3, KPTN,
TPH1, TSLIG2, TRAPPC14, AMHR2, B9D2, CCN1, MSH5, ZMYND11, CNTLN, EXOSC7, IDS, FBXW11, STRN4, RASSF3, BLZF1, NEU2, PCBD2, CNOT8, NEURL1, ZNF287, EGLN1, PCDHGC5, SPG21, PI16, ADCK2,
ENTREP2, CTNND1, MYSM1, TSC22D1, DDIT3, IRAG2, QRICH1, HEATR5A, NLRP4, SPRN, OFD1, GRAP, LINGO1, NMI, RRP9, HSPA2, EML6, VSIG10, SELENOI, LACTB2, AMMECR1L, SGSM3, TRPV1, SETD2, RIMS3,
UBE2L6, PADI4, VPS37A, CYB5D1, RIC8A, HHIPL1, SLC30A10, HOATZ, KIF21B, ADAMTS7, IER5L, CSTA, RUNDC3B, LRRC41, MAP7, SPEF2, SECISBP2, TBR1, CD53, FRS2, CCDC38, C16orf86, YWHAZ, FNDC7, IQCF1,
FARP1, ISG20, DIPK2A, EXOC2, CHSY3, HOXB2, SAP30BP, NDUFB6, HOMER2, PPP2CB, LSM6, MYL6, TFIP11, SLC46A1, EXOSC1, NPLOC4, CCL5, CDK6, FKBP8, LAS1L, NUP155, MRPL22, SOX17, MBD3, LIN7A,
UGGT1, TBXA2R, WDPCP, CUL3, SYT7, PHLPP2, SMTNL1, SPRY2, RAB11FIP4, SYCP2, WDR83, TCP11L2, E2F4, SMYD5, GPR34, ACTL9, TTC7A, RALGPS1, NADK, BABAM1, MMP19, ERCC3, PREX1, NQO2, ARFIP2,
SLC25A45, POMGNT1, ZSWIM4, CLU, PALM, RNFT1, DRC2, SLIT3, CLEC5A, EPM2A, MEF2A, NRCAM, FXYD4, SIX1, LZTS3, CFTR, PKD1L3, LZIC, CDC26, VIP, PAPLN, CASP16P, LXN, MMP20, IFT172,
SPEF1, NOL4, CYLD, KHSRP, ARID5A, TXLNG, H1-3, MCM3AP, SYT14, CCDC66, LRCH2, ZIK1, SRSF7, FAM3C, RBM27, TMEM212, SRSF10, PCDHA3, ATR, LRP1, CYFIP2, SERPINA5, COMMD7, ARF4, TRIM38,
PCDHGA4, PPAT, PRELID3A, SKI, PAQR3, OLFM2, MTERF2, CALHM6, CLRN1, RHOU, FBXW8, KLHL31, CEP43, LOC102723545, ATG9A, PROCR, ACBD4, TNFRSF19, TTLL11, FGF4, TREM2, YPEL1, TEX47, ST8SIA2, OSBPL1A,
NKG7, CHL1, IL2RG, PRPF18, TADA2A, DDX4, GARIN5A, PMM2, NCCRP1, UPP1, ASIC2, PRF1, SKA1, STEEP1, HIPK2, STAG3, PPP3CC, POLR2H, STOX2, RAD51D, CASQ1, IGFBP6, CHST4, CAPRIN2, PCSK9,
ZNF445, SPACA3, GALR3, HEMK1, DVL1, SAMD15, THEM5, CHMP2A, TRPA1, DCLRE1B, WSB2, KIFAP3, CLEC7A, REPS2, OTULINL, HOXC10, TTYH1, CDC42SE2, FCER1A, COXFA4L3, DKK3, COQ10B, PRKD1, CHURC1, RPL14,
PSPC1, LMCD1, RFT1, ESCO2, GATAD2B, YTHDF1, TTC9, THPO, ABL2, TRIAP1, ZNF91, CFAP251, RADX, MEF2C, GBA2, R3HDM1, KLHDC1, CLPS, GNRHR, RRN3, AP3M2, CCDC88A, KDM2A, HSPA13, PGAP6,
TMEM263, NEU1, POLR3H, RAB6B, GPR87, FANCD2OS, DMRT2, ACTG2, ZGRF1, KY, YIPF1, FANCI, CHRD, TMEM37, NCAPD3, HLA-A, SYNJ2, CEACAM20, SLC25A35, C15orf40, S100A14, SPTBN1, TTC19, TYW1, RPE65,
MPEG1, PDK1, DCX, LRRTM3, RFX7, MAGT1, MMGT1, PCDHA12, NCALD, CD3G, PLK2, DAPP1, SSU72, ARC, GPR18, CCDC9, AGRP, FAM171B, LENG9, COLGALT2, CGAS, UMOD, SMIM7, DHH, STK26,
MRTFA, TFE3, TRIM39, PCSK5, P3H4, CDON, SMAD4, PPP4R3B, DCAF12, OPRD1, HNF4G, ADGRL3, FOXO3, HOXC9, SNX25, TSN, IMPDH1, EGLN3, EIF2AK2, TBPL2, ROR1, HABP2, DDRGK1, TNFSF15, PLP2,
IQSEC1, ICAM4, ENDOG, ARPP21, OR10S1, UBE2E2, OR6N1, CREG2, ADCY4, NDUFA12, GMEB2, RGS20, TNPO1, DAPL1, ATAD1, NCEH1, C16orf78, PCLO, OTOP3, NCOR1, PILRB, STX1A, SMOX, BICRA, DCAF7,
AWAT2, TMEM17, OXGR1, RIPPLY2, GABRR1, GFOD1, DNAJB8, FNDC11, SETDB1, NAPRT, TNFRSF1A, LDHA, PLD5, CHRM4, PSEN2, NAA50, HNRNPLL, AP2S1, FRMD6, SMIM1, COQ9, GCAT, ATP5MC1, TGM6, KIF26A,
NIPSNAP1, EVI5, PI4K2A, PABPC1L, CBR3, DIO1, SSBP1, CAMKK2

Low expression (8):
RIN2 SMARCC2 NUDT16 NMUR2 CCT2 FNBP4 GSN PTGR2

Gene list: Retrosplenial area, lateral agranular part, layer 1
